# PMC4395516 F7

Organism: Homo sapiens
Source: Enrichr library PFOCR Pathways 2023
Set type: genes read from a pathway figure of a published paper
Resource: https://pfocr.wikipathways.org/

Genes (14):
B3GLCT CCS COL4A1 CYP1B1 FLNA FOXC1 FOXE3 NDP PAX6 PITX2 PITX3 SLC4A11 TFAP2A TGFB2

Study: PMC4395516
